Organism: Homo sapiens
Source: Gene Ontology annotations
Aspect: biological process
Evidence codes: IBA biological aspect of ancestor; IDA direct assay; IEA electronic annotation

Genes annotated directly (2):
- PNMT (phenylethanolamine N-methyltransferase): involved in, IEA
- TH (tyrosine hydroxylase): involved in, IDA PMID:12457228; IBA

GO term: epinephrine biosynthetic process
The chemical reactions and pathways resulting in the formation of epinephrine, a hormone produced by the medulla of the adrenal glands that increases heart activity, improves the power and prolongs the action of muscles, and increases the rate and depth of breathing. It is synthesized by the methylation of norepinephrine.
Identifier: GO:0042418
Synonyms: adrenaline biosynthesis; adrenaline biosynthetic process; epinephrine anabolism; epinephrine biosynthesis; epinephrine formation; epinephrine synthesis
Parent terms: is a epinephrine metabolic process; is a catecholamine biosynthetic process
